COX18 (Homo sapiens): relations recorded in curated interaction databases

COX18 interacts with CFTR (IntAct) [PMID 35156780]; CHRNA4 (BioGRID) [PMID 33961781]; FAM241A (BioGRID) [PMID 33961781]; FCER1A (BioGRID) [PMID 33961781]; GP5 (BioGRID) [PMID 33961781]; VNN1 (BioGRID) [PMID 33961781]; VNN2 (IntAct/BioGRID) [PMID 28514442, 33961781].